Organism: Homo sapiens
Source: GTRD 20.06 (part 1 of 2)
Method: at least one ChIP-seq meta-cluster of the factor in the promoter, -1000 to +100 bp from the transcription start site

Bound genes (5111):
ENSG00000255292, FRMD5, SNORD13, RPS24, GGT6, SLC22A15, AL158817.1, TTC24, RPLP0P10, TMEM71, TRBV12-1, JMY, WDR5B-DT, ERV3-1, SLC34A1, TSTD3, CCT5, ULK4, ENSG00000253920, SANBR, IPCEF1, CNEP1R1, LRRC1, ENSG00000260274, NR1H3,
SPRYD4, POLR3B, ENSG00000251317, AL356488.2, HACD2, TSPOAP1, SETX, ENSG00000260927, RHBDD1, ENSG00000267519, BBX, DYM-AS1, NEMP2-DT, SLC25A29, TNS1, AP001412.1, ZNF852, LOC105375878, AL158832.1, STAP1, XKR9, PLK3, OOEPP2, ZFAND6, CLASP1,
DUSP5, PPP3R1, AC125494.1, SYT9-AS1, ENSG00000224647, ACAP3, LINC01684, ARID2, RASGRP3, PRRC1, PPM1H, ENSG00000141979, MAPK10, ENSG00000270699, HMGN5, ENSG00000254699, CORO1A, KIAA1191, DPY30, OTULIN-DT, TPRN, LAMP1, IL17RD, PRKAB2, AL049780.2,
TBX6, ENSG00000253394, MIR23A, UBE3C, TFB1M, SNAI1, RBM12B, IRF2BPL, CPED1, MEX3B, RGCC, BANF1, MS4A6A, ENSG00000268858, CEP97, ENSG00000278144, NDC1, VWA3B, NUP35, ENSG00000234104, TRA2A, PSMC5, SERPINB6, AL162727.1, ENSG00000268804,
DRAM1, TSSC4, DNALI1, PPP1R1C, TRPC6P5, CDIPT, VGLL4, FIGNL1, PHACTR1, ICAM4, AL137802.2, AIRIM, GABRA2, DNAI1, CLCN3, ENSG00000279775, CACNA1A, TIMM29, ENSG00000230530, CDH3, ADH6, AC006511.4, ENSG00000250938, LOC105376314, AP1M1,
AC004080.4, LSR, ECE1-AS1, CD36, MIR4519, MEIKIN, RPL19, MAZ, LDLRAD4, RNFT2, CTDP1-DT, TAF7, PPP4R3B-DT, EVL, SLC35E2B, SAMD4A, KRT223P, EPB41L5, TRAJ11, CATSPER2P1, SLC9C2, ENSG00000228265, INTS7, ENSG00000260173, AL049629.1,
PGM5, SLC37A2, TRIT1, JDP2, ENSG00000233818, PTBP1, RPLP1P13, KRT8, DPYSL2, INO80, C12orf76, IRF8, SEC61G, POU2F1, ENSG00000233396, BROX, PAIP1, ENSG00000271418, FNDC7, GPR6, AL162464.1, ANKDD1B, PSMC6, RN7SL505P, MAP9,
STAT2, AP000808.1, ENSG00000272721, LOC107986837, ENSG00000227710, STX12, SSR1, CNDP2, AC139530.1, PRCP, SNX20, ENSG00000250999, AFF3, ARIH2, NDUFB9, C11orf98P3, ZNF521, NPLOC4, ENSG00000224220, SENP7, RAB3IL1, IL12RB1, LINC02338, RPL9P14, SCD,
ENSG00000152926, DCAKD, GPR108, GEM, GSTA4, CUTA, ATP8A1, RNU6-349P, MC4R, TTC7A, FPR1, YIPF3, GAS5, ALG1L2, RNF10, FNBP4, ENSG00000266955, ESAM, LINC01366, MED1, HLA-DMA, PRLR, EWSAT1, RAB8A, AP003354.2,
EYA2, CACUL1, TMPO, NAT1, ENSG00000231793, RIMS2, PRKD3, PFDN4, CTCF, SUN1, ENSG00000228350, SRP68, TAT-AS1, ENSG00000125385, RPL23AP79, ENSG00000253049, REG4, ENSG00000215878, LINC00635, RPL3P8, ABCB7, GOLGB1, U91324.1, TRIP4, CDC20,
NDUFC2, ENSG00000236352, PPFIA3, RPN1, FSTL1, RGL2, AC018680.1, NSUN4, PMVK, EFCAB14, TLE4, RPSA, IL23A, SNAPC5, ACOX3, LINC00477, LAMA3, GSTO2, ENSG00000254749, TATDN3, AP2A1, ENSG00000259747, RPL17, TPD52L2, TIMELESS,
HLA-F, TMEM258, GNB2, RAB4B, SLC25A25, CAP1, MIS18BP1, C3orf38, NDUFV1, OAS3, FAM120B, BIN2, ENSG00000253963, SPMIP4, CCNE2, RPS26P21, PLAAT3, PLEKHA8, ENSG00000250387, RN7SL363P, B2M, SPAG1, JAGN1, TUBA1B, EPDR1,
DNAH14, VPS26C, SRI, RNASEK, PDE2A, ARCN1, THAP9-AS1, MIR7-3, AGA, GPATCH11, ENSG00000255300, LINC02643, ENSG00000204055, ENSG00000235910, STAT6, ENSG00000227969, TFEC, LRIG2, CISTR, METTL2B, YTHDF3, AC008735.2, AP001180.2, LOC124900238, C6orf141,
FYB1, ENSG00000264545, TUBB, ZNF277-AS1, ZNF773, DCAF16, MYO3B, ENSG00000279430, MNDA, MIAT, CCNG1, CASTOR3P, JOSD1, LTB4R2, ENSG00000268790, DICER1, ENSG00000267314, CSNK1G2, CFAP68, JOSD2, AC009097.4, CENPW, SLC2A11, HSDL2, ATP6V0E2-AS1,
RASSF1-AS1, ENSG00000273341, SHARPIN, EYA3, MORN1, GIRGL, BZW1, CDIPTOSP, EEPD1, BCL2L1, DGKZ, MTHFD2, SLC30A6, H4C1, LINC02122, SNORD51, ENSG00000200488, CDC50A, AC145285.3, VAC14, ZNF580, SLC38A4-AS1, ENSG00000267278, AC011468.5, VILL,
ENSG00000272617, CSNK2B, INAVA, RPL21P107, TMEM144, LOC101928295, LNPEP, ZNF175, VIRMA-DT, SCP2, MAN2A2, AL160408.2, ENSG00000239523, SEZ6, EPHB1, NDUFS3, FLJ46284, TCF4, GDF5, EBF4, ZC3H3, C12orf42, FAM149B1, AL138995.1, SLC25A37,
LOC124904039, AC108752.1, SNORA80B, PRMT9, PSMA3-AS1, GIT2, REV3L, PPP1R16B, ANPEP, SUMO2, ECE2, ROGDI, OXLD1, SAMMSON, NXF1, AP001160.3, SYK, POLI, GDI2, OAZ1, SCFD2, RN7SL1, AL133551.1, TESPA1, ERBB3,
PPIL2, LUM, THUMPD3-AS1, TRIB3, GOLGA7B, DENND2A, ANKRD28, MILR1, GBF1, EFHD1, CAPN14, PXK, ENSG00000252410, LGR6, YWHAB, THRB, MAPT, FADS2, HSH2D, SLC25A12, STAT3, PCSK7, GABARAP, BCL2L12, UQCRH,
COA8, CTLA4, MYBPHL, UNC80, WDR89, RPS3, MIR188, FNDC3B, ENSG00000270269, EML2-AS1, RPS25P10, ARFIP1, FKBP9, CHAMP1, MINK1, UTP3, NTS, ZNF804A, OTUD4, C12orf57, PPM1M, MIR6853, TMEM72, C4orf33, ENSG00000197099,
E2F3, CDC6, PPP6R3, ZNF226, PFKM, HOOK2, KATNAL1, RIPOR3-AS1, GRB2, RNF19A, MACC1, ENSG00000253779, ENSG00000229291, TRADD, TLN1, MRPL4, SMG1, ENSG00000237352, STK32C, RPL10, TRIP11, ZNF432, VTA1, NUP155, DOCK11,
TMEM273, LYSMD1, AC040963.1, LAMTOR5, IRAG2, KCNB1, ZNF224, DRG2, HYAL3, CEP63, BAIAP2L1, TWSG1, LAMA5, SMARCB1, ZNF251, EML6, GOT1, AHI1, NFE2L2, NUDCD3, RB1-DT, AC138057.1, UBA5, ZC3H7A, TENM4,
PIK3R3, GCSAML, BCAP29, IRF5, ENSG00000229068, CXCL16, ENSG00000260519, INO80C, KIAA0753, ATAD3B, C15orf62, ZNF487, AC068473.5, CDCA5, TMOD3, MIR5091, ITPKB-IT1, ERP27, MLKL, DPM1, SH3BP4, GNA13, ENSG00000243368, ENSG00000233246, MVK,
RNU1-78P, C1orf105, ZNF430, MRPL51, LARS1, SLC39A5, PRICKLE4, LOC101927344, TOGARAM1, MLH1, EMC10, NAPSB, LOC124902923, CNOT8, AL121944.1, MAP3K14, GDA, ZSCAN2, CD2BP2, HAMP, LTBR, EMC3, WDR59, SPATA24, C21orf58,
MACROH2A1, ENSG00000281348, MRPL49, ENSG00000280138, XXYLT1-AS2, ZNF24, ACVRL1, CCPG1, TSC22D4, INPP5D, DLG4, PNOC, ENSG00000278592, XRCC4, SMARCAD1-DT, CCDC137, MIR3193, LINC00954, ZNHIT1, SPRR2A, MIR223HG, LGALS12, SLC35H1, KIFBP, ZNF473,
EIF4BP5, AC009133.2, COX11, CEMIP, MTTP, NIN, ENTPD1-AS1, TMEM63A, LOC124904153, USE1, PALS2, MIR9-1HG, RPS11, AP3B1, HSD17B1-AS1, ENSG00000270371, CCL4L2, CYB561A3, BRAT1, P3H3, SLCO2B1, IL10RB, MIR4703, RGS3, ITGAD,
ZNF425, FBXL12, ENSG00000241641, LINC02217, CNOT12, ANK3, MIR155HG, RTRAF, CALB1, SRF, ZNF646, USP28, ZEB2, NLN, LRRC51, NBEAL1, TEAD2, NIBAN1, AC091932.1, ZNF699, PRPF40A, ENSG00000261606, SYNJ1, PRXL2A, AC087280.2,
CNPY3, MTPN, CASC3, NKAPL, CMTR1, GCLC, FBXL15, MCM6, SEC24C, PPP4R3B, ENSG00000266190, GNAI2, IPO9-AS1, EIF3K, ENSG00000259641, CLYBL-AS2, MDH2, PLOD3, EVI5L, ENSG00000270761, GPNMB, LOC124900322, MBD4, EIF2S1, DLEU2,
RPS8P4, GAPDHP49, CCR5AS, SLC22A23, MEGF8, H4C8, ENSG00000237138, CACNA2D4, CD53, KTN1-AS1, AC012358.3, ENSG00000270084, ENSG00000273654, GANC, Z82202.1, MGAT4B, FAM76B, ENSG00000233695, AL731577.2, PTPN23, MARCHF6-DT, ENSG00000111850, FRG1HP, UQCC2, ENSG00000260861,
PPFIBP2, PTK6, RNA5SP463, BBS4, EDN1, SLC15A4, APBB3, BRCC3P1, ARHGAP24, LOC124905170, PEX6, CETN3, CCDC158, ENSG00000279277, ARL3, PNP, PTBP3, ENSG00000283299, GORASP1, ENSG00000238094, ENDOU, RFC1, CUTC, MBD5, STN1,
PLAG1P1, OR51C4P, CNTNAP1, ZSWIM6, C1QB, NLRC5, CEP70, NOM1, SRSF7, SIL1, RAB18, FRAT2, MNAT1, EEF1A1, CLCA1, M6PR, RNU6-588P, DOCK10, GTF3C6, CX3CR1, ENSG00000250432, ENSG00000227543, PBX2, INTS6, LINC00620,
ZSCAN16-AS1, ENSG00000231154, DCLRE1C, EPB41, PMFBP1, VAV2, PADI2, LAMTOR5-AS1, GPR162, CDCA3, KLRK1, CD22, LILRB3, ENSG00000246250, AL355076.2, MUC13, MYO1G, MIR3142HG, DMTF1-AS1, CNOT4, RPL4, TLR4, HAVCR2, HCK, XRCC6,
BACC1, CDKN2AIP, AC008268.1, CXXC1, ENSG00000232504, MIB2, OS9, ENSG00000273015, TBC1D17, WDR5, UNC45A, SIVA1, KIF2C, UNC119, ARHGAP22, ENSG00000145391, BICRA-AS2, RPL8P5, FCRL5, C1orf35, LRRK1, UBE2M, RPL17P15, DCAF4, RNU5E-6P,
ENSG00000236008, MAPRE2, CMC1, SERTM2, ENSG00000273433, MUC20, GNS, ENSG00000279482, PSRC1, ZNF532, TRIM31, TRIM65, MRPS24, DDX59, MRPS34, HMGCL, PUDP, RETREG2, LGALS8-AS1, PNPLA3, LINC01206, LHFPL5, BTBD16, HJURP, BTG1,
L3MBTL1, DDX3X, DCAF13, LILRB1, ARAP2-AS1, RNU1-119P, SIPA1L1, MIR6509, DNAJC13, RPL39, MAL2, MARCHF4, SCAF11, IGLV3-19, REPIN1, NRXN1, KCTD18, CNTRL, ENSG00000279752, H4C4, PLB1, ENSG00000231392, ENSG00000258754, CFAP221, IRF3,
CCAT2, AC137936.1, EGR1, SFT2D1, NAA30, ZC3H8, ENSG00000237525, LINC02947, TRAJ26, AC107294.1, WBP1, SORBS3, RTN3, ENSG00000253434, ENSG00000224467, PKP2, CCNDBP1, HOXA10-AS, MIR9-1, CIITA, SCAMP1-AS1, GPR137B, ENSG00000258017, LINC01474, ZNF227,
TAX1BP1, EIF4A3, ABLIM3, CD86, YME1L1, ENSG00000270607, TRAJ53, MIR7848, ENSG00000261092, ARF6, NFATC3, DLX6, DALRD3, HRH4, RNU6-2, ZNF675, C2orf42, ENSG00000271991, HMGA2-AS1, ABCC10, AC008875.1, ABCA7, RC3H1-DT, PAXBP1-AS1, ENSG00000259899,
PIGY, MAX-AS1, ENSG00000120341, H2AC8, ATP5MC3, TCP1, DAP, SDHAF2, HSP90B1, CMBL, IDH3B, ENSG00000181222, CROT, TSLIG1, AC107892.1, PROP1, GPR55, WDR17, CEP55, NF1, MASTL, GSN, ALG1L10P, DDB1, PLPBP,
H2AC6, GMDS, ENSG00000259763, PPP1R14B-AS1, MIR100HG, MADD, LINC01627, AZI2, BCDIN3D-AS1, OIP5, BOLA1, ENSG00000253924, EIF5, KPNA4, TMC4, AC015912.3, ITGA4, SLC25A35, ENSG00000259685, NEK4, MT-TI, UBE2S, DHX34, RTCA, EPN2-AS1,
CES1, PCNP, ARPC1B, CSRP2, LOC124903852, U2AF2, AIF1, DCTPP1, TECPR1, LRP6, NME2, C15orf61, LINC01317, TTF2, DIAPH1, ENSG00000258404, ATP8B4, CD72, LOC107985020, CD164, AC005972.3, NTMT1, PRG3, ELF5, HILPDA,
GUCY2D, SCARNA2, ZBTB35, BORCS5, MIR4256, RN7SKP172, MCM3, PPP5D1P, GCC2, CPLX2, GPATCH4, NOTCH4, TMBIM6, LOC105371734, TRMT1L, ENSG00000253981, GABBR2, EIF3M, TRIM16L, LDLRAP1, IER2, ENSG00000253086, ENSG00000274347, ENSG00000245904, TRAV26-1,
ZEB1, TBILA, FCHSD2, ENSG00000258623, ZNF653, SLC16A1, C1QTNF6, RNA5SP211, CTBS, KCNA2, ANKIB1, MIR5194, KHDC1, AP2S1, GTF2H4, ENSG00000237980, IRAK1BP1, MIR9-3HG, DET1, MEIS1, CPSF7, TMEM38A, MECR, PLCB1-IT1, LINC02613,
AC021016.2, MIR548AW, ENSG00000251015, NBPF1, SHROOM3, WDR43, ENSG00000257433, C3orf49, IGFLR1, GIPC2, AC093503.1, ESPNL, GLO1, PXN-AS1, AL450468.1, HGF, DDX18, PTPN6, FAM184A, RUBCNL, LSP1, ENSG00000267140, CENPE, PTPN22, RN7SL187P,
N4BP1, RPS6, LINC02282, NFKB2, ENSG00000267477, CAV2, CHCHD2, MGAT5, AC005307.1, NDUFA5, AC128709.1, ZNF436-AS1, ECI1, TXNIP, ST20-MTHFS, MIIP, MS4A7, ENSG00000276528, MORC2-AS1, AIM2, EIF4A1P6, ENSG00000278962, ZBTB47, TADA2A, MYO1A,
FSBP, GIT1, ASH2L, PSEN2, IL17RE, SKA2, MRPL27, SPATA4, SLC1A5, TRIM69, PHF2, MMAB, IRF2BP1, LARP7, ASB2, EHF, AMOTL2, TRIM2, NOCT, SNRPD1, PAIP2B, FPGS, ENSG00000214264, CARS2, UBE4B,
DDX11-AS1, LIPN, RNY1P4, NR3C1, SYNE3-AS1, PHRF1, TMPRSS4, CCDC148-AS1, ZFC3H1, ENSG00000245261, SMIM14-DT, IFI16, GFI1B, LOC100422418, LINC02090, RIMS1, TMEM167B, TRAJ56, SMARCD3, THAP2, LOC124900242, CCDC186, CEACAM21, DEF8, ENSG00000256500,
RPPH1, LINC02105, PCBP2, NIT1, JHY, H4C5, DLGAP4, ARMH1, SMCO4, IKBKB-DT, RPS25, TRBV12-2, SHOC2, ENSG00000257897, SLFN13, ZMIZ1-AS1, ZNF484, AKAP2, DNAJB1, ITGB3BP, RN7SL145P, PTMS, DSCR9, LINC02511, SCO1,
NT5DC4, STOML2, SRSF2, ZNF252P, STRN4, BPGM, CUL4B, WEE2-AS1, SLC35E4, CD81, GLIPR1, PARP11, MIR4999, NOC3L, AL360012.1, AC004594.1, IKBKB, DTL, CD2, PRAME, AC092068.1, AC005523.1, MIR4795, MIR191, LINC02099,
POLR1C, AC005537.1, GSDME, DMXL1, ENSG00000202360, UBR4, RHEB, PYROXD2, ITFG2-AS1, NCF2, ABL2, ENSG00000277469, ENSG00000264031, BIRC3, LOC124900311, AMPD2, PAFAH1B2, UBN2, AC009950.1, KLHL6, MCM4, MT-ND1, HACD3, AL035420.3, MCUB,
ENSG00000248993, CYTOR, GPANK1, NUB1, ENSG00000271361, SETDB1, DLST, ENSG00000280987, RRP7A, HPS5, NDC80, MIRLET7A1, FGD2, BCAS3, ENSG00000281760, PIPOX, RNU7-74P, SFTPB, DGUOK, AHNAK, HIVEP3, PCNX4-DT, ENSG00000254952, AC007384.1, TMEM18,
ENSG00000277602, ZFAS1, SRD5A3-AS1, ELK4, ENSG00000281938, MPEG1, ZBTB48, HSCB, ANKMY2, BAZ1B, DYNLT2, PSEN1, ENSG00000271894, ENSG00000277108, SYVN1, FCAMR, LRP10, SVOPL, PGAP2, ENSG00000280440, MIRLET7F1, MTERF3, TBC1D15, CSTF2T, CYB5D1,
RNF214, EIF2B1, FSTL5, TACC2, MORF4L2, LMBR1, ATG5, CEP164, AC023510.1, CD1D, CCL15, MMP7, LRRC23, TMEM119, VPS52, GOT1-DT, ACSL6, AC242426.2, CAP1P2, ENSG00000228262, SH3BGRL3, ENSG00000232963, ZNF566, HOXC4, CBY1,
FSAF1, ERMARD, MAML1, LINC02851, CFAP61, ENSG00000259953, RUNDC3B, ENSG00000283064, DENR, ARPP21, ALDH16A1, LMBRD2, CAB39, DDHD1, RPS12, ENSG00000258826, RAB5A, RPL32, TMEM181, BAD, TRAK1, ERVK3-1, SLC39A6, ASAH1, COLCA1,
LRRC41, FKBP14, AC007513.1, PDLIM1, RPL36A-HNRNPH2, ENSG00000276100, LOC124900393, TRAV35, ADTRP, LMTK2, ENSG00000267699, AL139099.4, GID8, CLINT1, BRCA2, THOC1, SASS6, MFN2, ENSG00000254819, AC011471.2, ENSG00000186854, BIRC2, ARL6IP6, HRH3, RPL28,
CIDECP1, STXBP3, PPP2R5C, PRR16, SLC8A2, OR10AA1P, SLC13A2, CLEC7A, RPS18, MIR4453HG, ARHGAP18, CIDEB, R3HCC1L, AC120498.9, SPHK2, HERPUD2-AS1, GLUL, ZEB2-AS1, SEC63, MLXIP, ARL5A, HMCES, PRDM10-DT, PGBD5, TRIP10,
ENSG00000279631, ENSG00000272994, ST3GAL5, TRAJ12, BLNK, ENSG00000280187, ITFG2, RNU5A-1, TNFSF15, CASP2, SPRR2C, TMBIM4, FANCF, DR1, LIN37, SDF2, TIMM8B, VCAM1, ENSG00000268643, TTI2, MROCKI, ALDH1L1, SIN3A, ASB7, CFP,
CWC22, TRAV22, SIRAL2, HRH1, AL008718.2, CBX3, IQCE, MAGI2, AP005329.3, CTSS, RC3H2, SCAMP4, ABCA17P, AC025031.4, UBXN1, FAXDC2, GRM7, NSUN6, TSPAN16, POLE, VPS9D1, CC2D1B, TMPRSS7, ZGRF1, CUL2,
SMARCA2, FOS, PHEX, LOC124902629, KRTAP20-4, LRRC59, RALGAPB, ADGRE3, MEMO1, AK4, CENPP, APTR, ENSG00000220913, ENSG00000235513, DHCR7, CCDC91, IRF1, IQCF2, ENSG00000280161, ENSG00000258529, AHSA1, SQOR, TLR6, NCBP1, ENSG00000280373,
RAMP2, CCDC112, ENSG00000156273, RN7SKP8, ENSG00000263684, R3HDM2-DT, ENSG00000264772, MLST8, AC127024.2, ST13, TIPARP, JMJD1C, CDC37, ACAD10, C3, PPCDC, H3-3A, ZFPL1, PURB, RSPH3, TBL1XR1, PRPF40B, GABBR1, TAF2, COG5,
RNA5SP67, POLR2I, ENSG00000277192, DOCK8, ITGA2B, POP4, FTCDNL1, KIF13A, AL160262.1, RNU1-19P, RN7SKP94, C19orf48P, ADAMTSL5, NAV2, GRAP2, RCC2, PML, PDHX, NFX1, MTCO3P12, PARAIL, MKI67, PYCARD, SLC25A48, PCBP1,
AC083880.1, PNPLA8, RIPOR1, ETV6, ATP5PBP2, CTTNBP2, P4HA2, HSD17B6, ZNF213-AS1, EPS8, INTS15, CNN2, TBL3, RBFOX2, SMG6, PIP5K1B, ITPRIP, AFG2B, ARHGDIB, BET1, CWC15, LRIG2-DT, ENSG00000238021, ANK2, EIF2B5,
CAB39L, MIR3155A, CLIP1, MUC12-AS1, NADK, RIC8A, GNG2, ENSG00000255507, CEP95, RASSF5, RAB1A, LINC01375, AL365273.1, CDC25B, SNX25, MATCAP2, IQCH, SLC2A9-AS1, NPBWR2, ENSG00000237298, SPP1, BCL2L14, TMED5, TLR7, SCGN,
GPD2, ZC3H12D, PCED1B, FANCD2, RPL21P87, PPIB, CETN3-AS1, ZNF652-AS1, PEX39, BHLHA15, ITGAL, IGF1R, NRSN2-AS1, FRMD6, TRIM33, DNAJB11, RAB7A, PPDPFL, ENO1P3, TTLL5, LPXN, GDF9, ENSG00000257989, ZDHHC7, MCL1,
ZNF45, ACSM3, PROS1, ADAT3, MOCS3, SRSF1, ARMH4, ZFP64, snoZ196, MYL4, TMPRSS6, PSMD9, VASP, PIERCE2, FPR2, RNVU1-27, OLFML2B, PSMC4, LINC02339, Y_RNA, ANKRD16, NUDT6, PIGP, PPP1R7, ENSG00000228791,
TRAFD1, PVT1, SIGLECL1, TRMT44, HAX1, HEBP2, HTT, CLCA4, EXOC3, CDIP1, PSMD7, GATM, VCPIP1, ASNS, UBE2G1, WDR87, AL445647.1, ANAPC1, TDG, RINL, DNAL4, DUS2, RPS14, CFAP57, BTN2A3P,
PNN, LOC124903372, PLCD3, LOC105372165, PHYKPL, ENSG00000267740, MYL12B, PYURF, ITGAM, PCNX1, FOXJ3, MGRN1, ZDHHC13, E2F4, HERPUD2, LINC02762, MGP, RPL37A-DT, AP005264.4, RN7SL337P, BDKRB1, HEMK1, DNM1L, LINC02898, TMPPE,
EIF4H, PLEK, EBAG9, ENSG00000228144, DERL2, HOXA7, CLNS1A, ENSG00000267800, TWNK, CCDC59, PSD, AC112907.1, SS18, ENSG00000260101, RAD52, SYT17, EPB41L4A, TRGVB, RPL31P28, RBM8A, MSH5-SAPCD1, BICRAL, PLD3, RAB37, ENSG00000185168,
BANP, CEP57, LINC01551, ENSG00000155070, ENSG00000273004, TEKT5, ENSG00000251366, STK38L, TMEM132A, AC068672.1, CFAP184, CD27-AS1, FNTA, MIR4736, CHMP1B, KIF9, ENSG00000263307, RBM6, CDC26, METTL21EP, E2F5, LOC124900246, THAP5, ENSG00000256591, MT-TL1,
TNIP1, KCNN3, TOP3A, CHILL1, ENSG00000224032, C3orf86P, TRAIP, TM9SF1, ZNF385D-AS2, VDAC1, MAP3K8, NDUFA11, PBRM1, PFKFB4, NXNL2, AC091493.1, SETD1B, BSN-DT, IL16, ENSG00000279886, GALNT3, MGAT2, PTPRO, RNGTT, SELENOH,
ENSG00000234784, H3C1, TRBV29-1, TVP23A, SIDT2, ENSG00000259080, MARK2P4, APBB1IP, GALNT16, MIR3680-1, DPP4, NDST2, TCAF1, AC009127.1, BCAN-AS2, ANP32A, RPL26L1, ENSG00000270299, KIF15, THAP10, LRCH4, AC100830.2, LOC102723701, WDR36, AC003102.1,
DPEP2, ENSG00000229289, PECR, AP3B2, CDKN2C, PHETA2, SNRNP40, LINC01612, TMEM18-DT, CFAP126, NCKIPSD, LINC02608, RAPGEF1, C4orf17, ENSG00000223478, AC007881.2, CDKL3, CRCP, DPY19L1, AL020997.2, RABGEF1, IRF9, METTL6, RNF207, LSM8,
HNRNPA2B1, SSBP2, ZNF16, ZBTB45, CHSY1, TSC1, AC073263.2, BCL10, SLAMF7, TRDMT1, AC073842.2, ARL2BP, SPATS2, LINC01506, ZC3H10, COG4, SMNP, ENSG00000263212, SDHA, TBC1D9, GAS7, ZNF460, RNU6-1262P, ENSG00000250437, CENPN,
SNAP25-AS1, ZSCAN5A, PYROXD1, HSPBP1, PITRM1, SUPT6H, ELP3, EPSTI1, NFAT5, GRB14, RNU6-233P, HSP90AB3P, ANKRD34A, NTPCR, ZNF3, ENSG00000235813, DRAM2, SHOC1, EEIG2, RPL24, ATG12, AGBL5, UBAP2L, TACR2, ZNF655,
CHLSN, CACNA1D, KDM4D, YARS1, TUBA4A, AURKAIP1, CD3D, MS4A1, OR6B2, MDFIC, ENSG00000272647, KIAA0586, BCCIP, ENSG00000233644, BRINP2, PROX1-AS1, RNU4ATAC, HOXA11-AS, TPM4, ENSG00000226419, MZT1, PHACTR4, GARIN2, CHRNE, XYLT1,
EIF4A1, TMEM116, POR, APOM, SH3BGRL2, UBAP1, NFKBID, ALAD, ENSG00000182057, CYP39A1, UQCRQ, ZSCAN9, PAN3, ELAC1, TRIO, MARCHF3, MIR6780A, AC015819.2, PDE6D, EXOC7, ENSG00000257336, WDFY4, ZBTB40, VPS26A, ENSG00000253477,
ETF1, ASPHD1, COPG1, DGAT2, SLC23A2, NINJ2, H2AC16, ENSG00000228512, APAF1, CEPT1, ESYT1, C14orf93, RN7SL36P, KMT2D, TMPRSS15, STARD9, CMTR2, HSPH1, RN7SKP175, USP10, ICAM3, MLLT10, WASF2, CCDC174, AL021878.2,
GUCD1, PSTPIP2, SLC51A, PROSER3, RN7SL549P, ENSG00000231905, MERTK, ENSG00000246323, TNNI2, FAM174A-DT, UBE2Z, MT-TM, DIPK2A, MTIF3, MBP, DENND1B, FUBP1, ADGRD2, ADORA3, CYRIB, AC106028.5, TMEM165, SLC6A12, DHX38, C2CD3,
CYBC1, RNPC3, DCAF17, GTF2E2, RN7SL326P, FANCA, AC012615.1, SWSAP1, MPP1, NOP16, NEDD9, AC015871.4, VTI1A, SEPTIN2, TBCB, PRMT7, NEK11, AC122688.2, CTB-30L5.1, ENSG00000214900, ENSG00000247699, IFIH1, CAPN8, MRPS25, NFKBIA,
PIAS1, ACAD11, NLRC4, RPL30P12, WNT10A, ENSG00000259867, RNASEK-C17orf49, ENSG00000265342, ENSG00000233626, ENSG00000255966, ANKRD33BP1, GABRA6, PARGP1, RGS6, TMEM243, HMGB3P22, LY96, MIR365BHG, ENSG00000264187, AP003419.2, FOXN2, GCC1, TMEM168, ENSG00000274316, NUP50,
YJU2B, CPEB4, MYO9B, GULP1, FXR2, CCDC117, CREB3, MTX1, AC136475.7, ENSG00000283657, HAUS5, AC012368.1, SRSF6, ZPR1, LINC01888, SEC24D, ZNF790, SLC41A3, AVPR2, TRABD, ERCC6L2, GMPPB, AC108727.2, MIR3665, RSL1D1,
DIP2C, LNCATV, PSMC3IP, LYN, LRRC27, BRPF3, NKAPD1, SNORD12C, MSGN1, ENSG00000259054, PGAP4, SNORD58B, LPP-AS2, DLGAP1-AS6, SLC41A1, USP16, BFSP1, ALDH2, KNL1, CCDC88B, PPFIA1P1, ZWILCH, RUNX3, ENSG00000223488, PECAM1,
AL513412.1, MEF2A, NLK, ENSG00000255921, ENSG00000227946, MLEC, SLC4A5, TTC14, SYT11, BICRA, DENND2B, PRKAG1, SLC16A6, ELP2, MIR670, RAB32, TRIM34, FLYWCH1, ENSG00000278708, POLR1G, PTPN23-DT, PIGC, RPL31P29, ID3, FOSB,
PTDSS1, SCRT2, GIMAP2, AL135818.2, SFT2D3, RPL7A, ENSG00000269145, TBK1, LINC02274, SEC14L1, ETV2, SIGLEC6, PAXIP1, AC016876.3, ARPP19, CCNH, RAD51-AS1, ENSG00000227138, SMG5, DNAJB13, TBX3, GTF2H1, TUBB4B, ENSG00000267582, ENSG00000111780,
SMC3, GRM7-AS3, AC090587.2, DUSP22, NEMP2, NAXE, LMF2, ENSG00000272476, CTNNB1, TSLIG3B, RYR3, CCR7, ITGB7, ENSG00000275294, TBC1D4, ENSG00000213148, VWF, ENSG00000213228, ZC3H7B, GPR82, AHCY, GPRC5C, RBAK-RBAKDN, ENSG00000260345, SLC15A3,
RIOK2, VIPAS39, RNA5SP198, ENSG00000263020, HERPUD1, PRKAG2, DHCR7-DT, DYM, WDR25, LRSAM1, RND3, YWHAG, CPEB2, CFAP96, TEX14, SETD5, CPEB3, ENSG00000277599, AC106754.1, CA13, TMEM131, ENSG00000243766, RGS18, IL10, GSAP,
DNM2, KLHL28, C8orf44, FLJ13224, ZCCHC7, DNAJC16, HMGN4, RAB11B-AS1, TMEM127, FAM187A, RETREG3, AMZ2P1, TLK1, OXCT1, TMEM222, AC103719.1, RAD51, USF1, DDC, ADGRB3, NCKAP1, SDC1, SLC24A5, SF3B6, AP000255.1,
MGAT1, GTPBP4, SLC39A9, ENSG00000231265, TSPAN14, ZFYVE26, AZIN1, DAPP1, MR1, PAXIP1-DT, CEP15, ABI1, ATP2B2, HSD17B12, RPS27A, PEA15, SSBP1, GOLGA3, LIMK2, COG8, AMD1, APMAP, UVRAG, SLC4A4, DEPDC5,
SNORD17, PAX5, RAF1, POLM, ENSG00000262001, ENSG00000254732, RHOBTB3, KCTD10, NUCB1, DCUN1D2, BLK, NTAQ1, PPT1, S100A5, VPS41, BRSK1, AC254633.1, GPD1, RP2, RPS23, RPS15AP30, AP002358.1, NRCAM, ZBTB20, ZFP36L1,
NRBF2, ZNF282, IGKV1D-43, MFN1, SEMA5B, ENSG00000267001, NNMT, ENSG00000273658, TARS2, SP110, H1-4, NOL8, SMAGP, PHTF2, KIF4A, ENSG00000251279, DRAP1, RN7SKP92, VTRNA2-1, SNORD24, FBXO45, UBE2I, CPS1, JAK2, TIPE1,
TCP11L2, TMEM161B, KSR1, MFNG, CCL22, DNAJC4, KRT13, CXXC5, POU6F2, ENSG00000253105, NCAPG, PPIAP93, RPS27, HCG9, PDE4D, SLC38A1, HNRNPH1, ABHD11, POLR2H, HECTD4, SPPL2A, PHF19, PASK, LRRC25, ENSG00000278050,
PCGF2, MAP3K13, ENSG00000226515, BLZF1, ZNF611, ENSG00000267120, DUT-AS1, SRSF10, HDDC2, MAPK8IP2, ICE2, PTPRC, HSPA4L, AC024614.2, FLVCR2, CACNA1B-AS2, ANP32E, CYSRT1, CMAHP, RAD1, ENSG00000279742, AC025822.2, LYRM1, CLBA1, ENSG00000275693,
RAPGEF4, MIR4434, GON4L, Metazoa_SRP, AMANZI, ATP6V0D1, MIR1302-3, BAG5, ENSG00000271949, GPR146, GCHFR, CDK7, ERAP2, IP6K2, PRH1-PRR4, FKBP2, GRHL2-DT, LRRC8C-DT, LRRC28, DCAF1, SNRPD2, LIG4, CYBB, COQ9, ENSG00000279684,
IBA57-DT, AF213884.3, PSMA1, RPL22, CLPTM1, DYNC2H1, LOC105370532, GNAI3, KDM4C, RPL26L1-AS1, ENSG00000108516, TECPR2, IL21R, DLGAP1-AS3, SMARCAD1, CCM2, ZMAT5, CCRL2, HEXA-AS1, VARS2, RGS9, FBXO33, TIMMDC1, DAB1, CYB5R4,
AC084864.1, TRD-AS1, TRAJ10, DDX21, DGLUCY, KIF14, ZNF219, ENSG00000229228, ANKRD13C-DT, PGS1, FLI1, RPLP0, ACTL6A, AL138762.1, SNORD88C, IVNS1ABP, MEF2D, COQ8A, PREB, LOC107984399, ENSG00000243243, ALOX5AP, ENSG00000151327, TMEM167B-DT, TKTL1,
TTC23, CCDC69, HS3ST2, ALCAM, METAP1, SYNE3, CLC, LINC01169, ENSG00000261645, ARHGAP45, TXNRD2, PGAM2, AC008572.1, RAB5C, SGK1, ENSG00000180385, TNFSF13, DROSHA, NRP2, ATAD2B, SELPLG, RHOH, THAP9, AC004771.4, SMUG1,
UPF2, ENSG00000272916, SLC35A4, H2AC12, PIK3CG, ABCC12, BBS10, ENSG00000271484, RN7SL387P, TAFA2, BRD4, KRT15, STK36, EBF1, FBRS, DZIP3, MAGEA11, GIN1, ENSG00000279407, ITGB2-AS1, RNF5, SLC12A2, ENY2, SEZ6L2, RNF111,
ACAT2, NAGPA, AL078612.1, PRKD2, LY9, ZNF446, MYCBP2, MYL12-AS1, ENSG00000271918, ENSG00000223617, TMEM39A, GPT2, TRMO, EHMT1, TFG, AC093010.2, RASGRP4, GLG1, LSM5, RDH12, AL035458.2, BET1L, CUEDC1, DNAH11, UFSP2,
RNA5SP139, SLC25A32, ESD, PSIP1, ENSG00000233797, ABHD18, FUS, YY1AP1, HSPBAP1, PTK2, ENSG00000279334, RN7SL38P, GPR137, SNUPN, MOB3A, EXOSC9, ENSG00000205433, ISG20L2, RCAN1, DAZAP1, LINC01038, SLC24A1, TTC39DP, LRRC74B, NAA50,
ENSG00000245750, LMAN2L, TMEM259, NRXN2, MGAM, PSMB5, GPR158, AGFG2, ACTR3C, AFTPH, TMEM106A, CD68, PCBP1-AS1, RN7SK, AC008494.3, PDCD1LG2, ABCA6, CSNK2A1, RN7SL292P, POLR2E, ENSG00000234281, ITPA, CDCA7L, ATN1, CD2AP,
RASAL2-AS1, CADPS2, ENSG00000279446, NLRP3, NAGLU, GRSF1, TMEM65, AC138331.1, STIL, MIR4276, SLC39A1, ENSG00000105793, ZNF460-AS1, AL162258.2, AC067930.1, DGKA, AC007795.1, GRIN2B, AICDA, AP002856.3, IL6R-AS1, TOMM40L, NECAP1, ADAM18, ADAMTSL3,
ZBED8L, LOC392787, RHEBL1, GGA1, AC073283.2, NUP93, TOR1AIP1, PWWP3A, SETD9, SOCS3-DT, IRF2BP2, AC007834.1, LRRC8E, STON1-GTF2A1L, RHOXF1-AS1, FAM167B, TMEM131L, TRIM41, PDXK, AC007250.1, SCG3, VAV3, CFAP53, NCKAP5L, RNVU1-26,
DDX11, ENSG00000266794, PRAMENP, SRPX2, CNNM4, LINC02839, P2RX5, NIBAN3, MSMP, LINC01089, AKAP13, PDLIM2, ABL1, RPL23AP8, UBAC2, USPL1, AC112236.2, RPS6KA1, KASH5, INCENP, L3MBTL2, CD55, RHBDD3, SH2D3C, PTPN4,
ELF1, PPP6R1, ENSG00000230138, KHNYN, PROX1, PHTF1, MARCHF7, CAMK2B, DMWD, H4C12, ZNF804B, CDC42BPB, ENSG00000260156, AC073626.1, ELMO1, INPP4B, CD4, ING2, ENSG00000244301, ABCA4, ENSG00000251276, TRDV2, ARPC2, TBXAS1, ADAM15,
NDUFAF6, RHEX, MGLL, CD37, ABCC1, GYS1, APOBEC3B, KRTCAP3, ENSG00000251001, CLEC17A, RNU2-63P, AP1AR, SLC33A1, PPCS, MEF2C, KAT2A, TTC1, COQ10A, SPAG8, CCDC83, LINC00886, U95743.1, ECE1, EIF4G3, ENSG00000253422

Factor: SPIB (Spi-B transcription factor)
